Organism: Macaca mulatta
Source: Gene Ontology annotations
Aspect: biological process
Evidence codes: IBA biological aspect of ancestor; IEA electronic annotation

Genes annotated directly (2):
- ILDR2 (immunoglobulin like domain containing receptor 2): involved in, IBA
- MET (MET proto-oncogene, receptor tyrosine kinase): involved in, IBA

Genes annotated directly: involved in, IEA (7):
FOXF1, HNF1A, HNF1B, LOC100425088, PROX1, PROX2, PTF1A

Further genes annotated to more specific terms (24):
- PAX6 (paired box 6)
- MNX1
- BMP5 (bone morphogenetic protein 5)
- RFX6 (regulatory factor X6)
- NEUROD1 (neuronal differentiation 1)
- CDH2 (cadherin 2)
- INSM1 (INSM transcriptional repressor 1)
- IL6R (interleukin 6 receptor)
- CDK6 (cyclin dependent kinase 6)
- DLL1 (delta like canonical Notch ligand 1)
- BMP6 (bone morphogenetic protein 6)
- DSG2 (desmoglein 2)
- PAX4 (paired box 4)
- NPHP3 (nephrocystin 3)
- PDX1 (pancreatic and duodenal homeobox 1)
- ZIC3 (Zic family member 3)
- CCDC39 (coiled-coil domain 39 molecular ruler complex subunit)
- DNAAF1 (dynein axonemal assembly factor 1)
- EIF2AK3 (eukaryotic translation initiation factor 2 alpha kinase 3)
- ARX (aristaless related homeobox)
- ANKRD55 (ankyrin repeat domain 55)
- BMP4 (bone morphogenetic protein 4)
- RFX3 (regulatory factor X3)
- FOXA2 (forkhead box A2)

GO term: pancreas development
The process whose specific outcome is the progression of the pancreas over time, from its formation to the mature structure. The pancreas is an endoderm derived structure that produces precursors of digestive enzymes and blood glucose regulating hormones.
Identifier: GO:0031016
Parent terms: is a animal organ development
Child terms with annotated genes: exocrine pancreas development (1); endocrine pancreas development (20); determination of pancreatic left/right asymmetry (4)
